Transcription factor: FLI1 (Fli-1 proto-oncogene, ETS transcription factor) (part 1 of 5)
Species: Homo sapiens
Database: TFLink, small- and large-scale evidence

Targets (16666):
A1BG, A2M, A2ML1, A4GALT, AAAS, AACS, AADAC, AADACL2, AADAT, AAGAB, AAK1, AAMDC, AAMP, AANAT, AAR2, AARD, AARS1, AARS2, AARSD1, AASDH, AASDHPPT, AASS, AATF, ABAT, ABCA1,
ABCA10, ABCA12, ABCA13, ABCA2, ABCA3, ABCA4, ABCA5, ABCA6, ABCA7, ABCA8, ABCA9, ABCB10, ABCB4, ABCB6, ABCB7, ABCB8, ABCB9, ABCC1, ABCC10, ABCC11, ABCC12, ABCC2, ABCC3, ABCC4, ABCC5,
ABCC8, ABCC9, ABCD1, ABCD2, ABCD3, ABCD4, ABCE1, ABCF1, ABCF2, ABCF3, ABCG1, ABCG2, ABCG4, ABCG5, ABHD1, ABHD10, ABHD11, ABHD12, ABHD12B, ABHD13, ABHD14A, ABHD14A-ACY1, ABHD14B, ABHD15, ABHD16A,
ABHD16B, ABHD17A, ABHD17B, ABHD17C, ABHD18, ABHD2, ABHD3, ABHD4, ABHD5, ABHD6, ABHD8, ABI1, ABI2, ABI3, ABI3BP, ABITRAM, ABL1, ABL2, ABLIM1, ABLIM2, ABLIM3, ABR, ABRACL, ABRAXAS1, ABRAXAS2,
ABT1, ABTB1, ABTB2, ABTB3, ACAA1, ACAA2, ACACA, ACACB, ACAD10, ACAD11, ACAD8, ACAD9, ACADL, ACADM, ACADS, ACADSB, ACADVL, ACAN, ACAP1, ACAP2, ACAP3, ACAT1, ACAT2, ACBD3, ACBD4,
ACBD5, ACBD6, ACBD7, ACCS, ACCSL, ACD, ACE, ACE2, ACER1, ACER2, ACER3, ACHE, ACIN1, ACKR1, ACKR2, ACKR3, ACKR5, ACLY, ACMSD, ACO1, ACO2, ACOT1, ACOT11, ACOT13, ACOT2,
ACOT4, ACOT6, ACOT7, ACOT8, ACOT9, ACOX1, ACOX2, ACOX3, ACOXL, ACP1, ACP2, ACP3, ACP4, ACP5, ACP6, ACP7, ACR, ACRBP, ACSBG1, ACSBG2, ACSF2, ACSF3, ACSL1, ACSL3, ACSL4,
ACSL5, ACSL6, ACSM1, ACSM3, ACSS1, ACSS2, ACSS3, ACTA1, ACTA2, ACTB, ACTBL2, ACTG1, ACTG2, ACTL10, ACTL6A, ACTL6B, ACTL7B, ACTL8, ACTMAP, ACTN1, ACTN2, ACTN3, ACTN4, ACTR10, ACTR1A,
ACTR1B, ACTR2, ACTR3, ACTR3B, ACTR3C, ACTR5, ACTR6, ACTR8, ACTRT2, ACTRT3, ACVR1, ACVR1B, ACVR1C, ACVR2A, ACVR2B, ACVRL1, ACY1, ACY3, ACYP1, ACYP2, ADA, ADA2, ADAD1, ADAD2, ADAM10,
ADAM11, ADAM12, ADAM15, ADAM17, ADAM18, ADAM19, ADAM2, ADAM22, ADAM23, ADAM28, ADAM29, ADAM32, ADAM33, ADAM7, ADAM8, ADAM9, ADAMTS1, ADAMTS10, ADAMTS12, ADAMTS13, ADAMTS14, ADAMTS15, ADAMTS16, ADAMTS17, ADAMTS18,
ADAMTS19, ADAMTS2, ADAMTS20, ADAMTS3, ADAMTS4, ADAMTS5, ADAMTS6, ADAMTS7, ADAMTS9, ADAMTSL1, ADAMTSL2, ADAMTSL3, ADAMTSL4, ADAMTSL5, ADAP1, ADAP2, ADAR, ADARB1, ADARB2, ADAT1, ADAT2, ADAT3, ADCK1, ADCK2, ADCK5,
ADCY1, ADCY2, ADCY3, ADCY4, ADCY5, ADCY6, ADCY7, ADCY9, ADCYAP1, ADCYAP1R1, ADD1, ADD2, ADD3, ADGB, ADGRA1, ADGRA2, ADGRA3, ADGRB1, ADGRB2, ADGRB3, ADGRD1, ADGRD2, ADGRE1, ADGRE2, ADGRE3,
ADGRE5, ADGRF2P, ADGRF3, ADGRF5, ADGRG1, ADGRG2, ADGRG3, ADGRG4, ADGRG5, ADGRG6, ADGRG7, ADGRL1, ADGRL2, ADGRL3, ADGRL4, ADGRV1, ADH4, ADH5, ADHFE1, ADI1, ADIG, ADIPOR1, ADIPOR2, ADIRF, ADISSP,
ADK, ADM, ADM2, ADM5, ADNP, ADNP2, ADO, ADORA1, ADORA2A, ADORA2B, ADORA3, ADPGK, ADPRH, ADPRHL1, ADPRM, ADPRS, ADRA1A, ADRA1D, ADRA2A, ADRA2B, ADRA2C, ADRB1, ADRB3, ADRM1, ADSL,
ADSS1, ADSS2, ADTRP, AEBP1, AEBP2, AEN, AFAP1, AFAP1L1, AFAP1L2, AFDN, AFF1, AFF2, AFF3, AFF4, AFG1L, AFG2A, AFG2B, AFG3L2, AFMID, AFP, AFTPH, AGA, AGAP1, AGAP2, AGAP3,
AGBL1, AGBL2, AGBL3, AGBL4, AGBL5, AGER, AGFG1, AGFG2, AGGF1, AGK, AGL, AGMAT, AGMO, AGO1, AGO2, AGO3, AGO4, AGPAT1, AGPAT2, AGPAT3, AGPAT4, AGPAT5, AGPS, AGR2, AGRN,
AGT, AGTPBP1, AGTR1, AGTRAP, AGXT, AGXT2, AHCTF1, AHCY, AHCYL1, AHCYL2, AHDC1, AHI1, AHNAK, AHNAK2, AHR, AHRR, AHSA1, AHSA2P, AHSG, AIDA, AIF1, AIF1L, AIFM1, AIFM2, AIFM3,
AIG1, AIM2, AIMP1, AIMP2, AIP, AIPL1, AIRE, AIRIM, AJAP1, AJM1, AJUBA, AK1, AK2, AK3, AK4, AK5, AK6, AK7, AK8, AK9, AKAIN1, AKAP1, AKAP10, AKAP11, AKAP12,
AKAP13, AKAP17A, AKAP19, AKAP3, AKAP5, AKAP7, AKAP8, AKAP8L, AKAP9, AKIP1, AKIRIN1, AKIRIN2, AKNA, AKNAD1, AKR1A1, AKR1B1, AKR1B10, AKR1B15, AKR1C1, AKR1C2, AKR1C3, AKR1C4, AKR1D1, AKR1E2, AKR7A2,
AKR7L, AKT1, AKT1S1, AKT2, AKT3, AKTIP, ALAD, ALAS1, ALB, ALCAM, ALDH16A1, ALDH18A1, ALDH1A2, ALDH1A3, ALDH1B1, ALDH1L1, ALDH1L2, ALDH2, ALDH3A1, ALDH3A2, ALDH3B1, ALDH3B2, ALDH4A1, ALDH5A1, ALDH6A1,
ALDH7A1, ALDH9A1, ALDOA, ALDOC, ALG1, ALG10, ALG10B, ALG11, ALG12, ALG13, ALG14, ALG1L2, ALG2, ALG3, ALG5, ALG6, ALG8, ALG9, ALK, ALKAL1, ALKAL2, ALKBH1, ALKBH2, ALKBH3, ALKBH4,
ALKBH5, ALKBH6, ALKBH7, ALKBH8, ALMS1, ALOX12, ALOX12B, ALOX15, ALOX15B, ALOX5, ALOX5AP, ALOXE3, ALPK1, ALPK2, ALPK3, ALPL, ALPP, ALS2, ALS2CL, ALX1, ALX3, ALX4, ALYREF, AMACR, AMBN,
AMBP, AMBRA1, AMD1, AMDHD1, AMDHD2, AMER1, AMER2, AMER3, AMFR, AMH, AMHR2, AMIGO1, AMIGO2, AMIGO3, AMMECR1, AMMECR1L, AMN, AMN1, AMOT, AMOTL1, AMOTL2, AMPD2, AMPD3, AMPH, AMY2A,
AMZ1, AMZ2, ANAPC1, ANAPC10, ANAPC11, ANAPC13, ANAPC15, ANAPC16, ANAPC2, ANAPC4, ANAPC5, ANAPC7, ANG, ANGEL1, ANGEL2, ANGPT1, ANGPT2, ANGPT4, ANGPTL1, ANGPTL2, ANGPTL4, ANGPTL6, ANGPTL8, ANHX, ANK1,
ANK2, ANK3, ANKAR, ANKDD1A, ANKDD1B, ANKEF1, ANKFN1, ANKFY1, ANKH, ANKHD1, ANKHD1-EIF4EBP3, ANKIB1, ANKK1, ANKLE1, ANKLE2, ANKMY1, ANKMY2, ANKRA2, ANKRD1, ANKRD10, ANKRD11, ANKRD12, ANKRD13A, ANKRD13B, ANKRD13C,
ANKRD13C-DT, ANKRD13D, ANKRD16, ANKRD17, ANKRD18A, ANKRD18B, ANKRD2, ANKRD20A1, ANKRD20A3P, ANKRD20A4P, ANKRD22, ANKRD23, ANKRD24, ANKRD26, ANKRD27, ANKRD28, ANKRD29, ANKRD30A, ANKRD30B, ANKRD30BL, ANKRD31, ANKRD33, ANKRD33B, ANKRD34A, ANKRD34B,
ANKRD35, ANKRD36, ANKRD36B, ANKRD36C, ANKRD37, ANKRD39, ANKRD40, ANKRD40CL, ANKRD42, ANKRD44, ANKRD45, ANKRD46, ANKRD49, ANKRD50, ANKRD52, ANKRD53, ANKRD54, ANKRD55, ANKRD6, ANKRD60, ANKRD62, ANKRD63, ANKRD65, ANKRD7, ANKRD9,
ANKS1A, ANKS1B, ANKS3, ANKS6, ANKUB1, ANKZF1, ANLN, ANO1, ANO10, ANO2, ANO3, ANO4, ANO6, ANO7, ANO8, ANO9, ANOS1, ANP32A, ANP32B, ANP32E, ANPEP, ANTKMT, ANTXR1, ANTXR2, ANTXRL,
ANXA1, ANXA11, ANXA13, ANXA2, ANXA2R, ANXA3, ANXA4, ANXA5, ANXA6, ANXA7, ANXA8L1, ANXA9, AOAH, AOC1, AOC3, AOPEP, AOX1, AP1AR, AP1B1, AP1G1, AP1G2, AP1M1, AP1M2, AP1S1, AP1S2,
AP1S3, AP2A1, AP2A2, AP2B1, AP2M1, AP2S1, AP3B1, AP3B2, AP3D1, AP3M1, AP3M2, AP3S1, AP3S2, AP4B1, AP4E1, AP4M1, AP4S1, AP5B1, AP5M1, AP5S1, AP5Z1, APAF1, APBA1, APBA2, APBA3,
APBB1, APBB1IP, APBB2, APBB3, APC, APC2, APCDD1, APCDD1L, APEH, APELA, APEX1, APEX2, APH1A, APH1B, API5, APIP, APLF, APLN, APLNR, APLP1, APLP2, APMAP, APOB, APOBEC2, APOBEC3A,
APOBEC3B, APOBEC3C, APOBEC3D, APOBEC3F, APOBEC3G, APOBEC3H, APOBR, APOC1, APOC2, APOC3, APOC4, APOD, APOE, APOH, APOL1, APOL2, APOL3, APOL4, APOL6, APOLD1, APOM, APOO, APOOL, APP, APPBP2,
APPL1, APPL2, APRT, APTX, AQP1, AQP10, AQP11, AQP3, AQP4, AQP5, AQP6, AQP7, AQR, AR, ARAF, ARAP1, ARAP2, ARAP3, ARB2A, ARC, ARCN1, AREG, AREL1, ARF1, ARF3,
ARF4, ARF5, ARF6, ARFGAP1, ARFGAP2, ARFGAP3, ARFGEF1, ARFGEF2, ARFGEF3, ARFIP1, ARFIP2, ARFRP1, ARG1, ARG2, ARGLU1, ARHGAP1, ARHGAP10, ARHGAP11A, ARHGAP11B, ARHGAP12, ARHGAP15, ARHGAP17, ARHGAP18, ARHGAP19, ARHGAP20,
ARHGAP21, ARHGAP22, ARHGAP23, ARHGAP24, ARHGAP25, ARHGAP26, ARHGAP27, ARHGAP28, ARHGAP29, ARHGAP30, ARHGAP31, ARHGAP32, ARHGAP33, ARHGAP35, ARHGAP36, ARHGAP39, ARHGAP4, ARHGAP40, ARHGAP42, ARHGAP44, ARHGAP45, ARHGAP5, ARHGAP6, ARHGAP8, ARHGAP9,
ARHGDIA, ARHGDIB, ARHGDIG, ARHGEF1, ARHGEF10, ARHGEF10L, ARHGEF11, ARHGEF12, ARHGEF15, ARHGEF16, ARHGEF17, ARHGEF18, ARHGEF19, ARHGEF2, ARHGEF25, ARHGEF26, ARHGEF28, ARHGEF3, ARHGEF33, ARHGEF37, ARHGEF38, ARHGEF39, ARHGEF4, ARHGEF40, ARHGEF6,
ARHGEF7, ARHGEF9, ARID1A, ARID1B, ARID2, ARID3A, ARID3B, ARID3C, ARID4A, ARID4B, ARID5A, ARID5B, ARIH1, ARIH2, ARIH2OS, ARK2C, ARK2N, ARL1, ARL10, ARL11, ARL13B, ARL14, ARL14EP, ARL14EPL, ARL15,
ARL16, ARL17A, ARL2, ARL2-SNX15, ARL2BP, ARL3, ARL4A, ARL4C, ARL4D, ARL5A, ARL5B, ARL5C, ARL6, ARL6IP1, ARL6IP4, ARL6IP5, ARL6IP6, ARL8A, ARL8B, ARL9, ARMC1, ARMC10, ARMC12, ARMC2, ARMC3,
ARMC5, ARMC6, ARMC7, ARMC8, ARMC9, ARMCX1, ARMCX2, ARMCX3, ARMCX4, ARMCX5, ARMCX6, ARMH1, ARMH3, ARMH4, ARNT, ARNT2, ARPC1A, ARPC1B, ARPC2, ARPC3, ARPC4, ARPC4-TTLL3, ARPC5, ARPC5L, ARPIN,
ARPIN-AP3S2, ARPP19, ARPP21, ARRB1, ARRB2, ARRDC1, ARRDC2, ARRDC3, ARRDC4, ARSA, ARSB, ARSD, ARSG, ARSI, ARSJ, ARSK, ARSL, ART3, ART4, ART5, ARTN, ARV1, ARVCF, ARX, AS3MT,
ASAH1, ASAH2B, ASAP1, ASAP2, ASAP3, ASB1, ASB10, ASB11, ASB13, ASB15, ASB16, ASB18, ASB2, ASB3, ASB6, ASB7, ASB8, ASB9, ASCC1, ASCC2, ASCC3, ASCL2, ASCL5, ASDURF, ASF1A,
ASF1B, ASGR1, ASGR2, ASH1L, ASH2L, ASIC1, ASIC2, ASIC3, ASIC4, ASL, ASMTL, ASNS, ASNSD1, ASPA, ASPDH, ASPG, ASPH, ASPHD1, ASPHD2, ASPM, ASPNAT, ASPSCR1, ASRGL1, ASS1, ASTE1,
ASTL, ASTN1, ASTN2, ASXL1, ASXL2, ASXL3, ASZ1, ATAD1, ATAD2, ATAD2B, ATAD3A, ATAD3B, ATAD3C, ATAD5, ATAT1, ATCAY, ATE1, ATF1, ATF2, ATF3, ATF4, ATF5, ATF6, ATF6B, ATF7,
ATF7-NPFF, ATF7IP, ATF7IP2, ATG10, ATG101, ATG12, ATG13, ATG14, ATG16L1, ATG16L2, ATG2A, ATG2B, ATG3, ATG4A, ATG4B, ATG4C, ATG4D, ATG5, ATG7, ATG9A, ATG9B, ATIC, ATL1, ATL2, ATL3,
ATM, ATMIN, ATN1, ATOH1, ATOH8, ATOSA, ATOSB, ATOX1, ATP10A, ATP10D, ATP11A, ATP11B, ATP11C, ATP13A1, ATP13A2, ATP13A3, ATP13A4, ATP1A1, ATP1A3, ATP1A4, ATP1B1, ATP1B2, ATP1B3, ATP23, ATP2A1,
ATP2A2, ATP2A3, ATP2B1, ATP2B2, ATP2B3, ATP2B4, ATP2C1, ATP2C2, ATP4A, ATP4B, ATP5F1A, ATP5F1B, ATP5F1C, ATP5F1D, ATP5F1E, ATP5IF1, ATP5MC1, ATP5MC2, ATP5MC3, ATP5ME, ATP5MF, ATP5MF-PTCD1, ATP5MG, ATP5MJ, ATP5MK,
ATP5PB, ATP5PD, ATP5PF, ATP5PO, ATP6AP1, ATP6AP1L, ATP6AP2, ATP6V0A1, ATP6V0A2, ATP6V0A4, ATP6V0B, ATP6V0C, ATP6V0D1, ATP6V0D2, ATP6V0E1, ATP6V0E2, ATP6V1A, ATP6V1B2, ATP6V1C1, ATP6V1C2, ATP6V1D, ATP6V1E1, ATP6V1E2, ATP6V1F, ATP6V1G1,
ATP6V1G2, ATP6V1G2-DDX39B, ATP6V1H, ATP7A, ATP7B, ATP8A1, ATP8A2, ATP8B1, ATP8B2, ATP8B3, ATP8B4, ATP9B, ATPAF1, ATPAF2, ATPSCKMT, ATR, ATRAID, ATRIP, ATRN, ATRNL1, ATRX, ATXN1, ATXN10, ATXN1L, ATXN2,
ATXN2L, ATXN3, ATXN7, ATXN7L1, ATXN7L2, ATXN7L3, ATXN7L3B, AUH, AUNIP, AUP1, AURKA, AURKAIP1, AURKB, AURKC, AUTS2, AVEN, AVIL, AVL9, AVP, AVPI1, AVPR1A, AVPR1B, AVPR2, AXDND1, AXIN1,
AXIN2, AXL, AZI2, AZIN1, AZIN2, AZU1, B2M, B3GALNT1, B3GALNT2, B3GALT1, B3GALT2, B3GALT4, B3GALT5, B3GALT6, B3GAT1, B3GAT2, B3GAT3, B3GLCT, B3GNT2, B3GNT3, B3GNT4, B3GNT5, B3GNT7, B3GNT8, B3GNT9,
B4GALNT1, B4GALNT2, B4GALNT3, B4GALNT4, B4GALT1, B4GALT2, B4GALT3, B4GALT4, B4GALT5, B4GALT6, B4GALT7, B4GAT1, B9D1, B9D2, BAALC, BABAM1, BABAM2, BACE1, BACE2, BACH1, BACH2, BAD, BAG1, BAG2, BAG3,
BAG4, BAG5, BAG6, BAHCC1, BAHD1, BAIAP2, BAIAP2L1, BAIAP2L2, BAIAP3, BAK1, BAMBI, BANF1, BANK1, BANP, BAP1, BAP18, BARD1, BARHL1, BARHL2, BARX1, BARX2, BASP1, BATF, BATF2, BATF3,
BAX, BAZ1A, BAZ1B, BAZ2A, BAZ2B, BBC3, BBIP1, BBLN, BBOF1, BBOX1, BBS1, BBS10, BBS12, BBS2, BBS4, BBS5, BBS7, BBS9, BBX, BCAM, BCAN, BCAP29, BCAP31, BCAR1, BCAR3,
BCAS1, BCAS2, BCAS3, BCAS4, BCAT1, BCAT2, BCCIP, BCDIN3D, BCHE, BCKDHA, BCKDHB, BCKDK, BCL10, BCL11A, BCL11B, BCL2, BCL2A1, BCL2L1, BCL2L10, BCL2L11, BCL2L12, BCL2L13, BCL2L14, BCL2L2, BCL3,
BCL6, BCL6B, BCL7A, BCL7B, BCL7C, BCL9, BCL9L, BCLAF1, BCO1, BCO2, BCOR, BCORL1, BCR, BCS1L, BDH1, BDH2, BDKRB1, BDKRB2, BDNF, BDP1, BEAN1, BECN1, BECN2, BEGAIN, BEND3,
BEND4, BEND5, BEND6, BEND7, BEST1, BEST2, BEST3, BET1, BET1L, BEX1, BEX3, BEX4, BFAR, BFSP1, BFSP2, BGLAP, BHLHA15, BHLHA9, BHLHE22, BHLHE23, BHLHE40, BHLHE41, BHMT, BHMT2, BICC1,
BICD1, BICD2, BICDL1, BICDL2, BICRA, BICRAL, BID, BIK, BIN1, BIN2, BIN3, BIRC2, BIRC3, BIRC5, BIRC6, BIRC7, BIVM, BIVM-ERCC5, BKGD, BLACE, BLCAP, BLK, BLM, BLMH, BLOC1S1,
BLOC1S2, BLOC1S3, BLOC1S4, BLOC1S5, BLOC1S5-TXNDC5, BLOC1S6, BLTP1, BLTP2, BLTP3A, BLTP3B, BLVRA, BLVRB, BLZF1, BMAL1, BMAL2, BMERB1, BMF, BMI1, BMP1, BMP2, BMP2K, BMP3, BMP4, BMP5, BMP6,
BMP7, BMP8A, BMP8B, BMPER, BMPR1A, BMPR1B, BMPR2, BMS1, BMX, BNC1, BNC2, BNIP1, BNIP2, BNIP3, BNIP3L, BNIPL, BOC, BOD1, BOD1L1, BOD1L2, BOLA1, BOLA3, BOLL, BOP1, BORA,
BORCS5, BORCS7, BORCS7-ASMT, BORCS8, BPGM, BPHL, BPI, BPIFB6, BPNT1, BPNT2, BPTF, BRAF, BRAP, BRAT1, BRCA1, BRCA2, BRCC3, BRD1, BRD10, BRD2, BRD3, BRD3OS, BRD4, BRD7, BRD8,
BRD9, BRDT, BRF1, BRF2, BRI3, BRI3BP, BRICD5, BRINP1, BRINP2, BRINP3, BRIP1, BRIX1, BRK1, BRME1, BRMS1, BRMS1L, BROX, BRPF1, BRPF3, BRSK1, BRSK2, BRWD1, BRWD3, BSCL2, BSDC1,
BSG, BSN, BSND, BSPRY, BST1, BST2, BSX, BTAF1, BTBD1, BTBD10, BTBD16, BTBD17, BTBD18, BTBD19, BTBD2, BTBD3, BTBD6, BTBD7, BTBD8, BTBD9, BTC, BTD, BTF3, BTF3L4, BTG1,
BTG2, BTG3, BTG4, BTK, BTN2A1, BTN2A2, BTN3A2, BTN3A3, BTNL8, BTNL9, BTRC, BUB1, BUB1B, BUB3, BUD13, BUD23, BUD31, BYSL, BZW1, BZW2, C10orf105, C10orf143, C10orf53, C10orf55, C10orf67,
C10orf90, C11orf21, C11orf24, C11orf42, C11orf52, C11orf65, C11orf68, C11orf71, C11orf91, C11orf96, C11orf97, C11orf98, C12orf42, C12orf43, C12orf56, C12orf57, C12orf60, C12orf76, C13orf46, C14orf119, C14orf132, C14orf39, C14orf93, C15orf40, C15orf61,
C15orf62, C16orf46, C16orf54, C16orf86, C16orf89, C16orf95, C17orf100, C17orf107, C17orf113, C17orf58, C17orf67, C17orf75, C18orf21, C18orf32, C18orf54, C18orf63, C19orf12, C19orf25, C19orf33, C19orf38, C19orf44, C19orf47, C19orf48P, C19orf53, C19orf67,
C19orf73, C19orf81, C1D, C1GALT1, C1GALT1C1, C1GALT1C1L, C1orf105, C1orf116, C1orf122, C1orf141, C1orf146, C1orf159, C1orf162, C1orf167, C1orf174, C1orf185, C1orf198, C1orf21, C1orf210, C1orf216, C1orf232, C1orf35, C1orf50, C1orf52, C1orf53,
C1orf54, C1orf56, C1orf74, C1orf87, C1orf94, C1QA, C1QB, C1QBP, C1QC, C1QL1, C1QL3, C1QL4, C1QTNF1, C1QTNF12, C1QTNF2, C1QTNF3, C1QTNF4, C1QTNF5, C1QTNF6, C1QTNF7, C1QTNF8, C1QTNF9, C1R, C1RL, C1S,
C2, C20orf141, C20orf144, C20orf203, C20orf204, C20orf96, C21orf58, C21orf91, C22orf15, C22orf23, C22orf39, C22orf46P, C2CD2, C2CD2L, C2CD3, C2CD4A, C2CD4B, C2CD4C, C2CD5, C2orf15, C2orf42, C2orf68, C2orf69, C2orf72, C2orf76,
C2orf81, C2orf92, C3, C3AR1, C3orf18, C3orf38, C3orf49, C3orf52, C3orf62, C3orf70, C3orf80, C3orf85, C3orf86P, C4orf17, C4orf33, C4orf36, C4orf46, C4orf51, C4orf54, C5AR1, C5AR2, C5orf15, C5orf22, C5orf24, C5orf34,
C5orf46, C5orf47, C5orf52, C5orf58, C5orf63, C5orf67, C6orf118, C6orf120, C6orf132, C6orf136, C6orf141, C6orf15, C6orf47, C6orf52, C6orf58, C6orf62, C6orf89, C7, C7orf25, C7orf57, C8G, C8orf33, C8orf34, C8orf44, C8orf48,
C8orf58, C8orf74, C8orf76, C8orf82, C8orf88, C9, C9orf40, C9orf43, C9orf72, C9orf78, C9orf85, CA10, CA11, CA12, CA13, CA14, CA2, CA3, CA4, CA5B, CA6, CA7, CA8, CAAP1, CAB39,
CAB39L, CABCOCO1, CABIN1, CABLES1, CABLES2, CABP1, CABP4, CABP5, CABP7, CABYR, CACFD1, CACHD1, CACNA1A, CACNA1B, CACNA1C, CACNA1D, CACNA1E, CACNA1F, CACNA1G, CACNA1H, CACNA1I, CACNA1S, CACNA2D1, CACNA2D2, CACNA2D4,
CACNB1, CACNB2, CACNB3, CACNB4, CACNG1, CACNG2, CACNG6, CACNG7, CACNG8, CACTIN, CACUL1, CACYBP, CAD, CADM1, CADM2, CADM4, CADPS, CADPS2, CAGE1, CALB1, CALB2, CALCA, CALCB, CALCOCO1, CALCOCO2,
CALCR, CALCRL, CALD1, CALHM2, CALHM4, CALHM5, CALHM6, CALM1, CALM2, CALM3, CALML4, CALML5, CALN1, CALR, CALR3, CALU, CALY, CAMK1, CAMK1D, CAMK1G, CAMK2A, CAMK2B, CAMK2D, CAMK2G, CAMK2N1,
CAMK2N2, CAMK4, CAMKK1, CAMKK2, CAMKMT, CAMKV, CAMLG, CAMP, CAMSAP1, CAMSAP2, CAMSAP3, CAMTA1, CAMTA2, CAND1, CAND2, CANT1, CANX, CAP1, CAP2, CAPG, CAPN1, CAPN10, CAPN11, CAPN12, CAPN14,
CAPN15, CAPN2, CAPN3, CAPN5, CAPN7, CAPN8, CAPN9, CAPNS1, CAPRIN1, CAPRIN2, CAPS2, CAPSL, CAPZA1, CAPZA2, CAPZB, CARD10, CARD11, CARD14, CARD16, CARD19, CARD6, CARD8, CARD9, CARF, CARHSP1,
CARINH, CARM1, CARMIL1, CARMIL2, CARMIL3, CARNMT1, CARNS1, CARS1, CARS2, CARTPT, CASC3, CASD1, CASK, CASKIN1, CASKIN2, CASP1, CASP10, CASP12, CASP2, CASP3, CASP4, CASP5, CASP6, CASP7, CASP8,
CASP9, CASQ1, CASR, CASS4, CAST, CASTOR1, CASTOR2, CASTOR3P, CASZ1, CAT, CATSPER1, CATSPER2, CATSPER4, CATSPERB, CATSPERD, CATSPERE, CATSPERG, CATSPERH, CATSPERQ, CATSPERT, CATSPERZ, CAV1, CAV2, CAV3, CAVIN1,
CAVIN2, CAVIN3, CAVIN4, CBARP, CBFA2T2, CBFA2T3, CBFB, CBL, CBLB, CBLC, CBLL1, CBLN2, CBLN3, CBR1, CBR3, CBR4, CBX1, CBX2, CBX3, CBX4, CBX5, CBX6, CBX7, CBX8, CBY1,
CC2D1A, CC2D1B, CC2D2A, CC2D2B, CCAR1, CCAR2, CCBE1, CCDC102A, CCDC102B, CCDC106, CCDC107, CCDC110, CCDC112, CCDC116, CCDC117, CCDC12, CCDC120, CCDC121, CCDC122, CCDC124, CCDC125, CCDC126, CCDC127, CCDC13, CCDC134,
CCDC136, CCDC137, CCDC138, CCDC14, CCDC140, CCDC142, CCDC144A, CCDC144NL, CCDC146, CCDC148, CCDC149, CCDC15, CCDC150, CCDC152, CCDC154, CCDC157, CCDC158, CCDC159, CCDC160, CCDC163, CCDC167, CCDC169, CCDC17, CCDC170, CCDC171,
CCDC174, CCDC175, CCDC177, CCDC178, CCDC18, CCDC181, CCDC183, CCDC184, CCDC186, CCDC190, CCDC191, CCDC192, CCDC194, CCDC22, CCDC24, CCDC25, CCDC27, CCDC28A, CCDC28A-AS1, CCDC28B, CCDC3, CCDC30, CCDC32, CCDC33, CCDC34,
CCDC38, CCDC39, CCDC40, CCDC42, CCDC43, CCDC47, CCDC50, CCDC51, CCDC57, CCDC59, CCDC6, CCDC61, CCDC62, CCDC63, CCDC66, CCDC68, CCDC69, CCDC7, CCDC70, CCDC71, CCDC71L, CCDC74A, CCDC74B, CCDC77, CCDC78,
CCDC8, CCDC80, CCDC81, CCDC82, CCDC83, CCDC85A, CCDC85B, CCDC85C, CCDC86, CCDC87, CCDC88A, CCDC88B, CCDC88C, CCDC9, CCDC90B, CCDC91, CCDC92, CCDC93, CCDC97, CCDC9B, CCER1, CCER2, CCHCR1, CCK, CCKBR,
CCL14, CCL15-CCL14, CCL16, CCL19, CCL2, CCL20, CCL21, CCL22, CCL23, CCL24, CCL25, CCL26, CCL27, CCL28, CCL3, CCL3L1, CCL4, CCL4L1, CCL5, CCL7, CCM2, CCM2L, CCN1, CCN2, CCN3,
CCN4, CCN5, CCN6, CCNA1, CCNA2, CCNB1, CCNB1IP1, CCNB2, CCNB3, CCNC, CCND1, CCND2, CCND3, CCNDBP1, CCNE1, CCNE2, CCNF, CCNG1, CCNG2, CCNH, CCNI, CCNI2, CCNJ, CCNJL, CCNK,
CCNL1, CCNL2, CCNO, CCNP, CCNQ, CCNT1, CCNT2, CCNY, CCNYL1, CCP110, CCPG1, CCR1, CCR10, CCR2, CCR4, CCR5, CCR6, CCR7, CCRL2, CCS, CCSAP, CCSER1, CCSER2, CCT2, CCT3,
CCT4, CCT5, CCT6A, CCT6B, CCT7, CCT8, CCZ1, CCZ1B, CD101, CD109, CD151, CD160, CD163, CD163L1, CD164, CD164L2, CD177, CD180, CD19, CD1C, CD200, CD200R1, CD200R1L, CD207, CD209,
CD22, CD226, CD24, CD244, CD247, CD248, CD274, CD276, CD28, CD2AP, CD2BP2, CD300A, CD300C, CD300E, CD300LB, CD300LD, CD300LF, CD300LG, CD302, CD320, CD33, CD34, CD36, CD37, CD38,
CD3D, CD3E, CD3G, CD4, CD40, CD44, CD46, CD47, CD48, CD5, CD53, CD55, CD58, CD59, CD6, CD63, CD68, CD69, CD7, CD70, CD72, CD74, CD79A, CD79B, CD80,
CD81, CD82, CD83, CD84, CD86, CD8A, CD9, CD93, CD96, CD99, CD99L2, CDA, CDADC1, CDAN1, CDC123, CDC14A, CDC14B, CDC16, CDC20, CDC20B, CDC23, CDC25A, CDC25B, CDC25C, CDC26,
CDC27, CDC34, CDC37, CDC37L1, CDC40, CDC42, CDC42BPA, CDC42BPB, CDC42BPG, CDC42EP1, CDC42EP2, CDC42EP3, CDC42EP4, CDC42EP5, CDC42SE1, CDC42SE2, CDC45, CDC50A, CDC50B, CDC5L, CDC6, CDC7, CDC73, CDCA2, CDCA3,
CDCA4, CDCA5, CDCA7, CDCA7L, CDCA8, CDCP2, CDH1, CDH10, CDH11, CDH12, CDH15, CDH17, CDH18, CDH2, CDH20, CDH22, CDH23, CDH24, CDH26, CDH3, CDH4, CDH5, CDH6, CDH7, CDH8,
CDHR1, CDHR2, CDHR3, CDHR4, CDHR5, CDIN1, CDIP1, CDIPT, CDK1, CDK10, CDK11A, CDK11B, CDK12, CDK13, CDK14, CDK15, CDK16, CDK17, CDK18, CDK19, CDK2, CDK20, CDK2AP1, CDK2AP2, CDK3,
CDK4, CDK5, CDK5R1, CDK5R2, CDK5RAP1, CDK5RAP2, CDK5RAP3, CDK6, CDK7, CDK8, CDK9, CDKAL1, CDKL1, CDKL2, CDKL3, CDKL5, CDKN1A, CDKN1B, CDKN1C, CDKN2A, CDKN2AIP, CDKN2B, CDKN2C, CDKN2D, CDKN3,
CDNF, CDO1, CDON, CDPF1, CDR2, CDR2L, CDS1, CDS2, CDT1, CDV3, CDX1, CDX2, CDYL, CDYL2, CEACAM1, CEACAM16, CEACAM19, CEACAM20, CEACAM21, CEACAM3, CEACAM4, CEACAM5, CEACAM7, CEACAM8, CEBPA,
CEBPB, CEBPD, CEBPE, CEBPG, CEBPZ, CEBPZOS, CECR2, CEL, CELA2A, CELA2B, CELA3B, CELF1, CELF2, CELF3, CELF4, CELF5, CELF6, CELSR1, CELSR2, CELSR3, CEMIP, CEMIP2, CEMP1, CENATAC, CEND1,
CENPA, CENPB, CENPBD1P, CENPC, CENPE, CENPF, CENPH, CENPI, CENPK, CENPL, CENPM, CENPN, CENPO, CENPP, CENPQ, CENPS, CENPS-CORT, CENPT, CENPU, CENPV, CENPW, CENPX, CEP104, CEP112, CEP120,
CEP126, CEP128, CEP131, CEP135, CEP15, CEP152, CEP162, CEP164, CEP170, CEP170B, CEP19, CEP192, CEP20, CEP250, CEP290, CEP295, CEP295NL, CEP350, CEP41, CEP43, CEP44, CEP55, CEP57, CEP57L1, CEP63,
CEP68, CEP70, CEP72, CEP76, CEP78, CEP83, CEP85, CEP85L, CEP89, CEP95, CEP97, CEPT1, CER1, CERCAM, CERK, CERKL, CERS1, CERS2, CERS3, CERS4, CERS5, CERS6, CERT1, CES1, CES2,
CES3, CES4A, CES5A, CETN2, CETN3, CETP, CFAP100, CFAP107, CFAP119, CFAP126, CFAP144, CFAP157, CFAP161, CFAP184, CFAP20, CFAP206, CFAP20DC, CFAP210, CFAP221, CFAP251, CFAP263, CFAP276, CFAP298, CFAP298-TCP10L, CFAP299,
CFAP300, CFAP36, CFAP410, CFAP418, CFAP43, CFAP44, CFAP45, CFAP46, CFAP47, CFAP52, CFAP53, CFAP54, CFAP57, CFAP58, CFAP61, CFAP65, CFAP68, CFAP69, CFAP70, CFAP73, CFAP74, CFAP77, CFAP90, CFAP92, CFAP96,
CFAP97, CFAP97D1, CFAP97D2, CFAP99, CFD, CFDP1, CFH, CFI, CFL1, CFL2, CFLAR, CFP, CFTR, CGAS, CGB1, CGB2, CGB7, CGGBP1, CGN, CGNL1, CGREF1, CGRRF1, CH25H, CHAC1, CHAC2,
CHAD, CHADL, CHAF1A, CHAF1B, CHAMP1, CHAT, CHCHD1, CHCHD10, CHCHD2, CHCHD3, CHCHD4, CHCHD5, CHCHD6, CHCHD7, CHCT1, CHD1, CHD1L, CHD2, CHD3, CHD4, CHD5, CHD6, CHD7, CHD8, CHD9,
CHDH, CHEK1, CHEK2, CHERP, CHFR, CHGA, CHGB, CHI3L1, CHI3L2, CHIC1, CHIC2, CHID1, CHIT1, CHKA, CHKB, CHKB-CPT1B, CHL1, CHLSN, CHM, CHML, CHMP1A, CHMP1B, CHMP2A, CHMP2B, CHMP3,
CHMP4A, CHMP4B, CHMP4C, CHMP5, CHMP6, CHMP7, CHN1, CHN2, CHODL, CHORDC1, CHP1, CHP2, CHPF, CHPF2, CHPT1, CHRAC1, CHRD, CHRDL1, CHRDL2, CHRM1, CHRM2, CHRM3, CHRM4, CHRNA1, CHRNA2,
CHRNA3, CHRNA4, CHRNA5, CHRNA6, CHRNA7, CHRNA9, CHRNB1, CHRNB2, CHRNB4, CHRND, CHRNE, CHRNG, CHST1, CHST10, CHST11, CHST12, CHST13, CHST14, CHST15, CHST2, CHST3, CHST4, CHST5, CHST6, CHST7,
CHSY1, CHSY3, CHTF18, CHTF8, CHTOP, CHUK, CHURC1, CHURC1-FNTB, CIAO1, CIAO2A, CIAO2B, CIAO3, CIAPIN1, CIART, CIB1, CIB2, CIB3, CIB4, CIBAR1, CIBAR2, CIC, CIDEA, CIDEB, CIDEC, CIITA,
CILK1, CILP, CILP2, CIMAP1B, CIMAP1C, CIMAP1D, CIMAP3, CIMIP1, CIMIP2A, CIMIP2B, CIMIP2C, CIMIP4, CIMIP5, CIMIP6, CINP, CIP2A, CIPC, CIRBP, CIROZ, CIRSR, CISD1, CISD2, CISD3, CISH, CIT,
CITED1, CITED2, CITED4, CIZ1, CKAP2, CKAP2L, CKAP4, CKAP5, CKB, CKLF, CKLF-CMTM1, CKM, CKMT2, CKS1B, CKS2, CLASP1, CLASP2, CLASRP, CLBA1, CLCA1, CLCC1, CLCF1, CLCN1, CLCN2, CLCN3,
CLCN4, CLCN5, CLCN6, CLCN7, CLCNKA, CLDN1, CLDN10, CLDN11, CLDN12, CLDN14, CLDN15, CLDN16, CLDN18, CLDN19, CLDN2, CLDN23, CLDN25, CLDN3, CLDN4, CLDN5, CLDN6, CLDN7, CLDND1, CLDND2, CLEC10A,
CLEC11A, CLEC12A, CLEC12B, CLEC14A, CLEC16A, CLEC1A, CLEC20A, CLEC2B, CLEC2D, CLEC2L, CLEC3A, CLEC3B, CLEC4A, CLEC4C, CLEC4D, CLEC4E, CLEC4G, CLEC5A, CLEC7A, CLEC9A, CLECL1, CLGN, CLHC1, CLIC1, CLIC2,
CLIC3, CLIC4, CLIC5, CLINT1, CLIP1, CLIP2, CLIP3, CLIP4, CLK1, CLK2, CLK3, CLK4, CLLU1, CLLU1-AS1, CLMB, CLMN, CLMP, CLN3, CLN5, CLN6, CLN8, CLNK, CLNS1A, CLOCK, CLP1,
CLPB, CLPP, CLPS, CLPSL1, CLPSL2, CLPTM1, CLPTM1L, CLPX, CLSPN, CLSTN1, CLSTN3, CLTA, CLTB, CLTC, CLTCL1, CLU, CLUH, CLUL1, CLVS1, CLVS2, CLXN, CLYBL, CMAS, CMBL, CMC1,
CMC2, CMC4, CMIP, CMKLR1, CMKLR2, CMPK1, CMPK2, CMSS1, CMTM1, CMTM2, CMTM3, CMTM4, CMTM5, CMTM6, CMTM7, CMTM8, CMTR1, CMTR2, CMYA5, CNBD2, CNBP, CNDP1, CNDP2, CNEP1R1, CNGA1,
CNGA3, CNGA4, CNGB1, CNIH1, CNIH2, CNIH3, CNIH4, CNKSR1, CNKSR2, CNKSR3, CNMD, CNN1, CNN2, CNN3, CNNM2, CNNM3, CNNM4, CNOT1, CNOT10, CNOT11, CNOT12, CNOT2, CNOT3, CNOT4, CNOT6,
CNOT6L, CNOT7, CNOT8, CNOT9, CNP, CNPPD1, CNPY1, CNPY2, CNPY3, CNPY4, CNR1, CNR2, CNRIP1, CNST, CNTD1, CNTF, CNTFR, CNTLN, CNTN1, CNTN2, CNTN4, CNTN5, CNTNAP1, CNTNAP2, CNTNAP4,
CNTNAP5, CNTRL, CNTROB, COA1, COA3, COA4, COA5, COA6, COA7, COA8, COASY, COBLL1, COCH, COG1, COG2, COG3, COG4, COG5, COG6, COG7, COG8, COIL, COL10A1, COL11A1, COL11A2,
COL12A1, COL13A1, COL14A1, COL16A1, COL17A1, COL18A1, COL19A1, COL1A1, COL1A2, COL20A1, COL21A1, COL22A1, COL23A1, COL24A1, COL25A1, COL26A1, COL27A1, COL2A1, COL3A1, COL4A1, COL4A2, COL4A3, COL4A4, COL4A5, COL4A6,
COL5A1, COL5A2, COL5A3, COL6A1, COL6A2, COL6A3, COL6A6, COL7A1, COL8A1, COL8A2, COL9A1, COL9A2, COL9A3, COLEC10, COLEC11, COLEC12, COLGALT1, COLGALT2, COLQ, COMMD1, COMMD10, COMMD2, COMMD3, COMMD3-BMI1, COMMD4,
COMMD5, COMMD6, COMMD7, COMMD8, COMMD9, COMP, COMT, COMTD1, COP1, COPA, COPB1, COPB2, COPE, COPG1, COPG2, COPRS, COPS2, COPS3, COPS4, COPS5, COPS6, COPS7A, COPS7B, COPS8, COPS9,
COPZ1, COPZ2, COQ10A, COQ10B, COQ2, COQ3, COQ4, COQ5, COQ6, COQ7, COQ8A, COQ8B, COQ9, CORIN, CORO1A, CORO1B, CORO1C, CORO2A, CORO2B, CORO6, CORO7, CORO7-PAM16, CORT, COTL1, COX10,
COX11, COX14, COX15, COX16, COX17, COX18, COX19, COX20, COX4I1, COX4I2, COX5A, COX5B, COX6A1, COX6A2, COX6B1, COX6B2, COX6C, COX7A1, COX7A2, COX7A2L, COX7B, COX7C, COX8A, COX8C, COXFA4,
COXFA4L2, COXFA4L3, CP, CPA1, CPA2, CPA3, CPA4, CPA5, CPA6, CPAMD8, CPAP, CPB1, CPD, CPE, CPEB1, CPEB2, CPEB3, CPEB4, CPED1, CPLANE1, CPLANE2, CPLX1, CPLX2, CPLX3, CPM,
CPN1, CPN2, CPNE1, CPNE2, CPNE3, CPNE4, CPNE5, CPNE6, CPNE7, CPNE8, CPNE9, CPOX, CPPED1, CPQ, CPS1, CPSF1, CPSF2, CPSF3, CPSF4, CPSF4L, CPSF6, CPSF7, CPT1A, CPT1B, CPT1C,
CPT2, CPTP, CPVL, CPXCR1, CPXM1, CPZ, CR1, CR1L, CR2, CRABP1, CRABP2, CRACD, CRACDL, CRACR2A, CRACR2B, CRADD, CRAMP1, CRAT, CRB1, CRB2, CRBN, CRCP, CREB1, CREB3, CREB3L1,
CREB3L2, CREB3L3, CREB3L4, CREB5, CREBBP, CREBL2, CREBRF, CREBZF, CREG1, CREG2, CRELD1, CRELD2, CREM, CRH, CRHR1, CRHR2, CRIM1, CRIP1, CRIP2, CRIP3, CRIPAK, CRIPT, CRIPTO, CRISP2, CRISPLD1,
CRISPLD2, CRK, CRKL, CRLF1, CRLF2, CRLF3, CRLS1, CRMP1, CRNKL1, CROCC, CROCC2, CROT, CRP, CRPPA, CRTAC1, CRTAM, CRTAP, CRTC1, CRTC2, CRTC3, CRY1, CRY2, CRYAB, CRYBA2, CRYBA4,
CRYBB1, CRYBG1, CRYBG2, CRYBG3, CRYGD, CRYGN, CRYGS, CRYL1, CRYM, CRYZ, CRYZL1, CS, CSAD, CSDC2, CSDE1, CSE1L, CSF1, CSF1R, CSF2, CSF2RA, CSF2RB, CSF3, CSF3R, CSGALNACT1, CSGALNACT2,
CSHL1, CSK, CSKMT, CSMD1, CSMD2, CSMD3, CSNK1A1, CSNK1D, CSNK1E, CSNK1G1, CSNK1G2, CSNK1G3, CSNK2A1, CSNK2A2, CSNK2B, CSPG4, CSPG5, CSPP1, CSRNP1, CSRNP2, CSRNP3, CSRP1, CSRP2, CSRP3, CST11,
CST3, CST4, CST6, CST7, CST8, CST9, CSTA, CSTB, CSTF1, CSTF2, CSTF2T, CSTF3, CSTPP1, CT45A1, CT45A10, CT62, CTBP1, CTBP2, CTBS, CTC1, CTCF, CTDNEP1, CTDP1, CTDSP1, CTDSP2
